GO term: stem cell differentiation
Species: Arabidopsis thaliana
Database: Gene Ontology annotations
Description: The process in which a relatively unspecialized cell acquires specialized features of a stem cell. A stem cell is a cell that retains the ability to divide and proliferate throughout life to provide progenitor cells that can differentiate into specialized cells.
Identifier: GO:0048863
Parent terms: is a cell differentiation
Child terms with annotated genes: stem cell fate commitment (2)
Aspect: biological process
Evidence codes: IGI genetic interaction; IMP mutant phenotype

Genes annotated directly (3):
- CLE16 (CLAVATA3/ESR-RELATED 16): involved in, IGI with CLE17 PMID:35519820
- CLE17 (CLAVATA3/ESR-RELATED 17): involved in, IGI with CLE16 PMID:35519820
- PP2A-3 (protein phosphatase 2A-3): acts upstream of or within, IGI with CR4 PMID:26792519; IMP PMID:26792519

Further genes annotated to more specific terms (2):
- PDR2 (phosphate deficiency response 2)
- AT5G65900 (DEA(D/H)-box RNA helicase family protein)
